# Laminin G domain

Organism: Homo sapiens
Source: Harmonizome dataset InterPro Predicted Protein Domain Annotations
Set type: protein domain
Association: protein-protein domain associations by sequence similarity to domain signatures
Measurement: association by computational motif search

Genes (57):
AGRN, CELSR1, CELSR2, CELSR3, CNTNAP1, CNTNAP2, CNTNAP3, CNTNAP4, CNTNAP5, COL11A1, COL11A2, COL12A1, COL14A1, COL15A1, COL16A1, COL18A1, COL19A1, COL20A1, COL21A1, COL22A1, COL24A1, COL27A1, COL5A1, COL5A3, COL9A1,
CRB1, CRB2, CSPG4, EGFLAM, EYS, FAT1, FAT2, FAT3, FAT4, GAS6, HSPG2, LAMA1, LAMA2, LAMA3, LAMA4, LAMA5, NELL1, NELL2, NRXN1, NRXN2, NRXN3, PROS1, SHBG, SLIT1, SLIT2,
SLIT3, THBS1, THBS2, THBS3, THBS4, TSPEAR, USH2A

Link: https://www.ebi.ac.uk/interpro/entry/IPR001791
